Organism: Homo sapiens
Source: Harmonizome dataset HPO Gene-Disease Associations
Set type: phenotype
Association: gene-phenotype associations by mapping disease genes to disease phenotypes
Measurement: association by data aggregation

Genes (19):
ATP7A, B4GALT7, DCHS1, FAT4, FGFR2, FIG4, FLNA, HOXD13, IDUA, LMNA, MSX2, NAA10, NSDHL, PORCN, RUNX2, TBX3, TRIP11, XYLT1, ZMPSTE24

Set: short clavicles
Reduced length of the clavicles. (Human Phenotype Ontology, HP_0000894)
Link: http://compbio.charite.de/hpoweb/showterm?id=HP:0000894
